Abnormal Midbrain Morphology MP:0000897
Mus musculus, Enrichr library MGI Mammalian Phenotype Level 4 2024

Set type: genes associated with a phenotype
Resource: http://www.informatics.jax.org/

Genes (50):
Ambra1, Anapc15, Bag6, Bbox1, Calu, Ccdc85c, Cdkn1c, Cecr2, Erbb3, Fgf8, Fgfr1, Foxb1, Fuz, Gbx2, Gli3, Grid2, Grn, Hhat, Htt, Ift88, Inpp5e, Kat2a, Kif2a, Laptm4b, Lemd2,
Lrp6, Mtor, Mycbp2, Naglu, Napa, Otx1, Otx2, Pax2, Pikfyve, Pitx3, Psph, Pygo2, Ranbp1, Rpgrip1l, Scrib, Smad1, Smad9, Snx3, Sos1, Tulp3, Uchl5, Vac14, Vangl2, Wnt1, Zic3
